Factor: ZNF320 (zinc finger protein 320)
Species: Homo sapiens
Database: GTRD 20.06
Method: at least one ChIP-seq meta-cluster of the factor in the promoter, -1000 to +100 bp from the transcription start site

Bound genes (1806):
AASDHPPT, AATBC, ABALON, ABAT, ABCA7, ABCC8, ABCF1, ABHD14A, ABHD14A-ACY1, ABHD14B, ABHD5, ABI2, ABLIM2, ABR, ABT1, AC002310.2, AC002310.4, AC004156.1, AC004542.1, AC004542.2, AC005046.1, AC005229.4, AC005280.1, AC005288.1, AC005379.1,
AC005614.1, AC007557.1, AC007610.2, AC007795.1, AC007834.1, AC008115.4, AC008572.1, AC008608.2, AC008738.1, AC008758.2, AC008763.1, AC011445.2, AC011450.1, AC015849.2, AC016885.2, AC018635.2, AC018653.1, AC019118.2, AC022188.1, AC022364.1, AC024267.6, AC026470.3, AC051649.1, AC053503.5, AC061975.1,
AC078850.2, AC084211.1, AC087388.1, AC090607.5, AC092068.1, AC092070.4, AC092279.1, AC092295.1, AC099314.1, AC104002.3, AC104123.1, AC104985.2, AC110769.2, AC112721.2, AC116158.2, AC118553.1, AC119403.1, AC126177.3, AC136475.9, AC138466.1, AC243829.2, AC245041.2, ACADL, ACD, ACER3,
ACO1, ACOX2, ACTN2, ACTR3, ADAP2, ADGRA2, ADGRF3, ADGRG3, ADNP2, ADORA1, ADPGK, AFMID, AGBL4, AGER, AGL, AGPAT3, AGRN, AK1, AK5, AKR7A2, AL008635.1, AL008721.2, AL034374.1, AL035691.1, AL109945.1,
AL110115.1, AL118558.3, AL121906.2, AL136980.1, AL137802.2, AL161668.4, AL161756.1, AL161757.3, AL162151.1, AL353708.3, AL353803.2, AL355482.1, AL356259.1, AL358473.1, AL358933.1, AL359258.2, AL360157.1, AL360169.1, AL390066.1, AL450344.3, AL590705.1, AL592464.2, AL928654.2, ALDH16A1, ALDH18A1,
ALDH1A2, ALDOA, ALG10B, ALKBH3, ALOX12B, ALS2, AMD1, AMDHD1, AMN1-AS1, AMOTL2, ANAPC16, ANAPC5, ANGEL2, ANK1, ANK2, ANKAR, ANKRD12, ANKRD13D, ANKRD16, ANKRD20A5P, ANKRD28, ANKRD40, ANLN, ANO8, ANP32A,
ANXA2, ANXA2R-AS1, AOC1, AP001062.1, AP001062.3, AP001412.1, AP001458.1, AP001970.1, AP001972.4, AP006287.2, AP3S1, AP3S2, APBA1, APBB3, APC, APC2, APEH, APRG1, ARB2A, ARFGAP2, ARFGEF1, ARFGEF1-DT, ARFGEF2, ARHGAP1, ARHGAP40,
ARHGAP42, ARHGEF10, ARHGEF19, ARHGEF7, ARID2, ARID3A, ARID4B, ARL14EP, ARL4C, ARL6IP1, ASCC1, ASGR1, ASXL1, ATF7, ATF7-NPFF, ATG12, ATG4D, ATG7, ATP10D, ATP13A1, ATP13A2, ATP2B1, ATP5PD, ATP6V0D1, ATPAF2,
AURKAIP1, B4GALT4, BACH2, BAIAP3, BAP1, BARX1, BBS4, BCAR1, BCAS4, BCL2L1, BCO2, BCRP2, BIRC6, BIVM, BLOC1S6, BMP7, BMPER, BNIP1, BOC, BRD3, BRD4, BRD9, BTBD2, BTF3L4, BTN1A1,
BX284668.6, C12orf76, C19orf12, C19orf47, C1orf159, C1orf74, C1QTNF12, C20orf141, C3orf38, C6orf136, C8orf82, C9orf43, CA5B, CAAP1, CACNA1A, CACNA1G, CADPS, CALCB, CAMLG, CAP1P2, CAPN14, CAPN9-AS1, CARNMT1, CASKIN2, CASP7,
CASZ1, CATSPERG, CBLB, CBLN3, CCAR1, CCDC106, CCDC142, CCDC146, CCDC159, CCDC162P, CCDC171, CCDC178, CCDC183, CCDC3, CCDC38, CCDC57, CCDC66, CCDC77, CCDC8, CCDC88C, CCDC91, CCDC93, CCN3, CCNG1, CCNT1,
CCNT2, CD101-AS1, CD177, CD200, CD209, CD37, CD46, CD68, CDC42EP4, CDC42SE1, CDCA4P1, CDH24, CDHR1, CDHR2, CDIP1, CDK5RAP1, CDKL2, CDKN2A, CEBPG, CECR2, CEMIP, CENPT, CENPU, CEP15, CEP192,
CEP85, CERS2, CETN3, CETN3-AS1, CFAP144, CFAP276, CFAP298, CFAP298-TCP10L, CFAP418-AS1, CFAP57, CFL1, CGGBP1, CHAC1, CHAMP1, CHCT1, CHFR, CHGB, CHMP1B, CHMP4B, CHRM1, CIMAP1C, CISD1, CIT, CITED2, CIZ1,
CLBA1, CLEC11A, CLK2, CLN3, CLN6, CLSTN1, CLUL1, CMC1, CMPK2, CMTR2, CNIH3, CNN3, CNRIP1, COL4A1, COMMD4, COPS3, COPS4, COQ8B, CORIN, CORO2B, COX16, COX7C, CPAMD8, CPAP, CPLANE1,
CPLX2, CPNE1, CPNE8, CPSF1, CPXCR1, CRACR2B, CRAT, CREB3L4, CRHR2, CRKL, CROCC, CROCC2, CSK, CSNK1G1, CSPG4, CTAGE13P, CTBP2P7, CTSB, CUL1, CUL2, CUTA, CUX1, CXXC1, CYP17A1, CYP24A1,
CYP2E1, CYP2F1, CYP2S1, CYREN, DAAM2, DAB1, DAD1, DAP3, DAZAP2, DBNL, DBP, DCAKD, DCLK1, DCLRE1B, DCLRE1C, DCPH1, DCTN2, DDHD2, DDX21, DDX31, DDX41, DDX47, DEAF1, DEGS1, DENND1C,
DENR, DGKA, DGKD, DIAPH1, DIS3L2, DISC1, DIXDC1, DLAT, DLL3, DMAP1, DNAAF5, DNAI1, DNAI4, DNAJC25, DNAJC25-GNG10, DNAJC3, DNAJC3-DT, DNAJC6, DNASE1L2, DNM1, DNM2, DOLPP1, DORIP1, DPCD, DPEP1,
DPF1, DPM3, DPY19L2P1, DPY19L3, DPY19L3-DT, DRC4, DRC8, DRG2, DTD1, DTNBP1, DTWD1, DXO, DYRK1B, E2F3, E2F8, EAF1, EAPP, EARS2, EBF2, EBNA1BP2, EBPL, ECD, ECI1, ECI1-AS1, EEF1A2,
EEF1D, EFCAB14, EFCAB7, EFR3B, EGLN2, EHD3, EHHADH, EHMT1, EIF2D, EIF3F, EIF4E1B, EIF4EBP3, EIF4G3, EIF5, EIF5A, ELAPOR1, ELF1, ELFN2, ELL2, ELL3, ELOC, ELOVL5, EMC4, EMID1, EML3,
EMX1, ENO3, ENPP3, ENSG00000140650, ENSG00000141979, ENSG00000159216, ENSG00000176124, ENSG00000188002, ENSG00000196605, ENSG00000196826, ENSG00000197943, ENSG00000202099, ENSG00000205534, ENSG00000206702, ENSG00000214439, ENSG00000214646, ENSG00000214999, ENSG00000215154, ENSG00000215483, ENSG00000216775, ENSG00000217041, ENSG00000218772, ENSG00000219085, ENSG00000219329, ENSG00000223478,
ENSG00000225969, ENSG00000225975, ENSG00000227195, ENSG00000227492, ENSG00000227836, ENSG00000228065, ENSG00000228144, ENSG00000228191, ENSG00000228695, ENSG00000229390, ENSG00000229421, ENSG00000229970, ENSG00000230021, ENSG00000232903, ENSG00000233396, ENSG00000234062, ENSG00000234279, ENSG00000234418, ENSG00000234775, ENSG00000234811, ENSG00000235501, ENSG00000236349, ENSG00000236514, ENSG00000237126, ENSG00000237164,
ENSG00000237980, ENSG00000238132, ENSG00000238286, ENSG00000238287, ENSG00000240338, ENSG00000240416, ENSG00000240429, ENSG00000241456, ENSG00000241690, ENSG00000243531, ENSG00000244239, ENSG00000244560, ENSG00000244627, ENSG00000244668, ENSG00000244717, ENSG00000244879, ENSG00000245468, ENSG00000246250, ENSG00000246877, ENSG00000247735, ENSG00000248192, ENSG00000249085, ENSG00000249363, ENSG00000250061, ENSG00000250299,
ENSG00000250629, ENSG00000250666, ENSG00000250770, ENSG00000251131, ENSG00000251298, ENSG00000251591, ENSG00000251670, ENSG00000253379, ENSG00000253633, ENSG00000253666, ENSG00000253912, ENSG00000254483, ENSG00000254732, ENSG00000254929, ENSG00000255147, ENSG00000255835, ENSG00000255872, ENSG00000256155, ENSG00000256164, ENSG00000257126, ENSG00000257582, ENSG00000257622, ENSG00000258633, ENSG00000258674, ENSG00000258704,
ENSG00000259054, ENSG00000259346, ENSG00000259943, ENSG00000260093, ENSG00000260342, ENSG00000260702, ENSG00000260778, ENSG00000261595, ENSG00000261725, ENSG00000262262, ENSG00000263293, ENSG00000263963, ENSG00000264176, ENSG00000264907, ENSG00000266904, ENSG00000266969, ENSG00000267001, ENSG00000267135, ENSG00000267140, ENSG00000267278, ENSG00000267280, ENSG00000267360, ENSG00000267383, ENSG00000267422, ENSG00000267484,
ENSG00000267530, ENSG00000267552, ENSG00000267618, ENSG00000267760, ENSG00000268266, ENSG00000268750, ENSG00000268983, ENSG00000269519, ENSG00000269646, ENSG00000270593, ENSG00000271040, ENSG00000272086, ENSG00000272139, ENSG00000272195, ENSG00000272663, ENSG00000272679, ENSG00000272762, ENSG00000273179, ENSG00000273217, ENSG00000274322, ENSG00000274430, ENSG00000275069, ENSG00000275307, ENSG00000275468, ENSG00000275527,
ENSG00000275645, ENSG00000276019, ENSG00000276664, ENSG00000276784, ENSG00000276965, ENSG00000277782, ENSG00000278949, ENSG00000278952, ENSG00000279048, ENSG00000279329, ENSG00000279394, ENSG00000279584, ENSG00000279700, ENSG00000279708, ENSG00000279744, ENSG00000279753, ENSG00000279923, ENSG00000279981, ENSG00000280122, ENSG00000280186, ENSG00000281641, ENSG00000282501, ENSG00000282996, ENSG00000283151, ENSG00000283245,
ENSG00000283525, ENTPD2, ENTPD6, EOLA1, EPB41L3, EPHX1, EPS8L2, ERBB2, ERCC6, ERF, ERICH6, ERICH6-AS1, ERLN, ERRFI1, ERVK3-1, ESR2, ESYT1, ETFB, ETNK1, ETNK1-DT, ETV3, ETV5, EVA1CP5, EXD3, EXO5,
EXOC3, EXOSC3, F8, FALEC, FAM111B, FAM117A, FAM149B1, FAM169A, FAM222A, FAM227B, FAM228B, FAM25EP, FAN1, FAR1, FASTKD5, FBXL19, FBXL20, FBXO22, FBXO27, FBXO36, FCHSD2, FCN2, FDFT1, FENDRR, FER,
FGF1, FGF13, FGFR1OP2, FGGY, FHAD1, FHOD1, FIBCD1, FICD, FIRRM, FKBP1A, FKBP9, FNDC3B, FNIP1, FOXD3, FOXD3-AS1, FOXF1, FOXG1, FOXJ3, FOXL1, FP565171.1, FRA10AC1, FRAS1, FRMPD4, FSAF1, FUNDC2,
FUT4, FYCO1, G3BP1, GABBR1, GABPB1, GABPB2, GALK1, GALNT1, GALNT2, GARRE1, GAS7, GATAD1, GBA1, GCC2, GCLC, GDNF, GEMIN5, GEMIN8, GFI1B, GFPT2, GGPS1, GGT6, GHITM, GID4, GIN1,
GIPC1, GLMN, GLT1D1, GMEB2, GMPPA, GNAL, GNAS, GNAS-AS1, GNG4, GOLGA7, GOLPH3, GOPC, GP6, GPBP1L1, GPC6, GPM6B, GPR146, GPR161, GPRIN3, GPS2, GREM1, GRM8, GSDMB, GSK3B-DT, GSR,
GTF2I, GTF3C3, GTPBP3, GUCA2A, GULP1, HACD3, HACL2, HAUS3, HAUS7, HDAC1, HDAC7, HDGF, HDIP1, HECTD2, HERC4, HGSNAT, HIF3A, HINT1, HK2, HK2-DT, HLA-C, HLA-DQB1, HM13, HMGB1, HMGCLL1,
HMGN3-AS1, HMGN4, HNRNPL, HNRNPM, HNRNPR, HOOK1, HOOK3, HOXB-AS3, HOXB3, HPS4, HRK, HS3ST3A1, HS3ST3B1, HSP90B1, HSPB1, HTR1B, ICA1, ICA1L, IDH1, IDH2, IFI6, IFT20, IGDCC4, IGFLR1, IL15RA,
IL27RA, IL32, IL5RA, IL6R, IL9R, IMPA1, ING2, ING3, INHBE, INO80C, INO80D, INPP4A, INTS11, INTS13, INTS14, INTU, IPO5, IPO8, IQGAP2, IQSEC2, IRAK1BP1, ISL2, ISLR2, ISY1, ISY1-RAB43,
ISYNA1, ITGAE, ITGB3BP, JPH4, JPX, KALRN, KANSL1, KANSL1-AS1, KARS1P1, KAT6B, KBTBD3, KCNA1, KCNAB1, KCND3-AS1, KCNK1, KCTD13, KCTD15, KCTD2, KDM5A, KDM6B, KHNYN, KIAA0232, KIAA0930, KIF21B, KIF9,
KILH, KLF13, KLF4, KLHL27, KPNB1, KRR1, KRT32, KRT86, KRTAP5-5, KRTDAP, KY, KYAT1, L3MBTL1, L3MBTL3, LAMA4, LAMB1, LAMP1, LAMTOR5, LAMTOR5-AS1, LARP4, LARP7, LAT, LCDR, LCOR, LGALS3,
LGI1, LGMN, LGR6, LIG4, LILRB4, LIM2, LINC00114, LINC00173, LINC00311, LINC00652, LINC00662, LINC00665, LINC00847, LINC00945, LINC01087, LINC01168, LINC01273, LINC01278, LINC01353, LINC01359, LINC01485, LINC01535, LINC01547, LINC01549, LINC01818,
LINC01877, LINC01968, LINC01972, LINC02259, LINC02361, LINC02412, LINC02739, LINC02987, LINC02997, LINC03019, LINC03146, LITAF, LIX1L, LMNB1, LMNB1-DT, LMTK1, LOC100128939, LOC100652758, LOC101928450, LOC101929657, LOC105370921, LOC105371899, LOC105375671, LOC107984643, LOC107985532,
LOC124900354, LOC124901355, LOC124902629, LOC124904613, LOC124904710, LOC127814295, LOC158434, LOC646012, LPCAT3, LPP, LRIG2, LRP3, LRRC20, LRRC32, LRRC34, LRRC37A17P, LRRC37A5P, LRRC49, LRRC8A, LRRC8E, LRRFIP1, LSP1, LTBP4, LYPD5, LYPLA1,
LZTS2, MACROH2A2, MAD1L1, MADCAM1, MAFK, MAGIX, MAN1C1, MAN2C1, MANEAL, MAP3K10, MAP3K11, MAP3K12, MAP3K14, MAP3K21, MAP3K7CL, MAP3K9, MAP3K9-DT, MAPK1IP1L, MARCHF2, MARCHF6, MAX, MCCC1, MCCC2, MCM3AP, MDM2,
MDM4, MED23, MED26, MEF2C, MEF2C-AS2, MEIS1-AS2, Metazoa_SRP, METTL21A, METTL4, METTL9, MEX3C, MFAP4, MGAT4A, MGAT4B, MGLL, MGRN1, MHENCR, MIA2, MIA2-AS1, MICAL1, MIDN, MIEF2, MIR1193, MIR1301, MIR1302-3,
MIR130AHG, MIR200CHG, MIR301B, MIR3121, MIR3186, MIR4270, MIR4634, MIR4794, MIR5588, MIR5689HG, MIR638, MIR6826, MIR7-3, MIR7-3HG, MIR9-1HG, MIS18BP1, MISP3, MKLN1, MKNK2, MLF2, MLXIPL, MMP13, MMP14, MMP25, MNMIP1,
MORC2, MORC3, MPC1, MPI, MPO, MPPED2, MROH5, MRPL28, MRPL41, MRPL44, MRPL50, MRPL55, MRPS12, MRPS17, MRPS2, MRPS21, MRPS31, MRPS31P5, MSL2, MSMP, MSRA, MSX1, MT-ND4, MT-ND4L, MT-ND5,
MT-RNR1, MT-TF, MT-TH, MT-TL2, MT-TS2, MTA1, MTCL1, MTCO3P12, MTERF4, MTF2, MTG1, MTHFD1, MTHFR, MTIF3, MTMR9, MTND5P11, MTR, MTRR, MUS81, MYBBP1A, MYCBP2, MYLK, NAA15, NAA30, NADK,
NADK2, NAE1, NALT1, NARF, NARF-AS2, NAV1, NCBP2, NCBP2AS2, NCKAP1L, NCOA2, NDC80, NDRG2, NDUFA13, NDUFAB1, NDUFAF1, NDUFC1, NEDD1, NEIL1, NEK5, NEMP1, NEO1, NEU1, NFATC4, NFIA, NFYC,
NIM1K, NIPSNAP2, NKAP, NKPD1, NMNAT3, NOAZFP, NOL4, NOL9, NOTCH1, NOTCH3, NPHP4, NPLOC4, NPM3, NR1I3, NR2E3, NR2F1, NT5C2, NUDT14, NUDT15, NUDT3, NUF2, NUP62, NUTF2, ODAD3, ODF4,
OGG1, OMA1, OSBP2, OSBPL11, OSM, OTUD5, PA2G4, PACRG, PACRGL, PACS1, PAFAH2, PAM16, PAOX, PARD6A, PARP16, PARP2, PBX1-AS1, PCBP4, PCGF5, PCK1, PCK2, PCLAF, PCYT1A, PCYT2, PDCL3,
PDE11A, PDE9A, PDGFA, PDK2, PDLIM7, PDPR, PDXDC1, PDXK, PEAR1, PECR, PEPD, PEX11G, PEX39, PEX5, PFAS, PFN1, PGAP6, PGGT1B, PGM2, PHAF1, PHF21A, PHF3, PHLDA1-AS1, PHOSPHO1, PIAS4,
PICART1, PICSAR, PIERCE1, PIEZO1, PIF1, PIGK, PIGN, PIH1D1, PIK3CA, PIKFYVE, PINK1, PIP4K2A, PIP5KL1, PITHD1, PIWIL4, PKD2L1, PKIG, PKMYT1, PLAAT3, PLAUR, PLCD1, PLCL2, PLD3, PLD4, PLEKHG5,
PLEKHH2, PLEKHM1, PLK1, PLK2, PLK5, PLPP2, PLPP7, PMEPA1, PML, PNMT, PNPLA7, POFUT3, POGLUT3, POLDIP3, POLE2, POLE3, POLE4, POLL, POLN, POLR3A, POLR3B, POMP, POP4, PPIH, PPIP5K2,
PPM1F, PPM1J, PPP1R18, PPP1R21, PPP2R2A, PPP2R3B, PPP4C, PPP6R1, PRAME, PRB2, PRCC, PRKAG2, PRKAR1A, PRKCSH, PRKN, PRMT1, PRND, PRPSAP2, PRR14, PSMB4, PSMC3IP, PSMD3, PSMD6, PSMD8, PSME3,
PSPN, PTCH2, PTPN11, PTPN13, PTPRG-AS1, PTPRK, PURPL, PWWP3A, PXDN, PYCR2, PYM1, QTMAN, RAB11A, RAB34, RAB4B, RAD23B, RAD51D, RAD52, RAI1, RAI14, RASA1, RAVER2, RBBP5, RBM12, RBM19,
RBM42, RBM48, RBM6, RC3H1, RC3H1-DT, RCAN1, RCHY1, RCOR3, RDM1, RELCH, RELT, REPS1, REST, REV1, REXO4, RFTN1, RGMB, RGMB-AS1, RGS5, RHBDL1, RHOC, RILPL1, RILPL2, RIPK3, RIPOR1,
RLF, RMND1, RN7SL45P, RN7SL552P, RN7SL685P, RNA5S17, RNA5SP506, RND3, RNF10, RNF126, RNF145, RNF170, RNF186-AS1, RNF215, RNF217, RNF32, RNF40, RNPEP, RNU1-149P, RNU1-6P, RNU12, RNU2-32P, RNU2-37P, RNU6-307P, RNU6-362P,
RNU6-738P, RNU6-759P, RNU6ATAC34P, RNVU1-31, RNVU1-34, RNVU1-7, ROBO1, RPA1, RPGRIP1, RPH3AL, RPL12P37, RPL23AP5, RPL27, RPL27A, RPL36P15, RPL37, RPL38, RPL4, RPL6, RPL7AP12, RPL7P3, RPLP0P6, RPN1, RPPH1, RPRD1B,
RPS19, RPS21P6, RPS21P7, RPS27, RPS27L, RPS2P3, RPS6KA4, RPS7, RSAD2, RUSC1, RUVBL1, RWDD2A, RXFP4, SAGE1, SAMD11, SAMD4B, SAP30L, SAR1B, SARS2, SCAND3, SCGB2B2, SCN8A, SCO1, SCRN3, SDC1,
SDCBP, SDCBP2, SDHAF4, SEC14L1, SEC14L2, SEC1P, SEC22B, SELENOH, SELENOI, SEMA3A, SEMA4B, SEMA6A, SENP6, SEPTIN5, SERF2, SERPINA6, SERPINB1, SF3B6, SFTA1P, SFTPA2, SFXN1, SH2D5, SH2D6, SH3GL1, SHB,
SIAH1, SKIC8, SLAIN2, SLC11A2, SLC12A7, SLC22A16, SLC22A17, SLC22A23, SLC24A1, SLC25A30, SLC35A3, SLC35A4, SLC35E4, SLC39A3, SLC41A3, SLC43A2, SLC44A1, SLC4A1AP, SLC5A8, SLC66A1, SLC66A3, SLC7A6, SLC9A5, SLC9A7, SLK,
SLX9, SMAD4, SMARCD2, SMG5, SMYD4, SNCAIP, SNRPB, SNX11, SNX13, SNX31, SOAT1, SORL1-AS1, SOX13, SOX3, SP1, SP140, SPACA5, SPACA6, SPANXB1, SPATA33, SPEF2, SPESP1, SPOCD1, SPOCK2, SPPL2B,
SPTAN1, SPTBN4, SPTLC1P1, SQSTM1, SRCAP, SREK1, SRP14, SRP14-DT, SRP54, SRPRB, SRRM2, SRRT, SRSF9, SSC5D, ST14, ST6GALNAC6, STARD3NL, STARD5, STAT3, STAT4, STK10, STK11IP, STK24, STOX2, STRN3,
STUM, STX1B, STXBP2, SUB1, SUGT1P1, SUGT1P4-STRA6LP, SUGT1P4-STRA6LP-CCDC180, SULT1A2, SULT2B1, SUPT16H, SUPT7L, SV2B, SYNGAP1, SYNGR2, TAC1, TACO1, TAF13, TAF15, TAF1A, TAFA2, TAGLN2, TAL1, TALDO1, TAOK2, TARS2,
TAS1R1, TASOR2, TBC1D19, TBC1D26, TBC1D9B, TBCA, TBCD, TBP, TBPL1, TCEA3, TCEANC, TCF3, TCF7, TDG, TEFM, TENT5C, TEX22, TEX46, TFEB, TFRC, TGFA, TGFBR3, TGS1, THAP10, THAP6,
THAP8, THRA, TIAM1-AS1, TIE1, TIGD6, TIGIT, TIMM50, TIPIN, TK1, TLCD5, TLE7, TLNRD1, TMA16, TMBIM4, TMC4, TMEM127, TMEM169, TMEM184C, TMEM186, TMEM225B, TMEM242, TMEM275, TMEM40, TMEM41B, TMEM43,
TMEM59L, TMEM68, TMEM69, TMEM70, TMEM79, TMT1B, TMTC2, TNFAIP1, TNIK, TNKS, TNNI1, TNPO1, TNPO2, TOB1, TOB1-AS1, TOB2, TOMM40, TOP3B, TOR1AIP1, TP53, TPBG, TPK1, TPPP2, TPRA1, TRAFD1,
TRAJ29, TREX2, TRIM24, TRIM31, TRIM52, TRIP10, TRIP12, TRIP13, TRIP4, TRNT1, TSC1, TSEN54, TSN, TSSK3, TSSK6, TTC23L, TTC23L-AS1, TTC28, TTC3, TTC41P, TTF2, TTI1, TTI2, TTLL3, TUG1,
TXNDC12, TYK2, U2AF2, UBA1, UBE2D3, UBE2Q1, UBE4B, UBFD1, UBN2, UBOX5, UGT3A2, UGT8, ULBP1, ULK1, UNC13D, UNKL-AS1, UQCC6, UQCRC2, URI1, USP15, USP30, USP32, USP8, USPL1, VDAC1,
VDAC2, VGLL2, VGLL4, VIRMA, VIRMA-DT, VPS13B, VPS13B-DT, VPS26C, VPS51, VTA1, VWA8, VWA8-AS1, WAPL, WAPL-DT, WDFY1, WDR11, WDR11-DT, WDR24, WDR31, WDR36, WDR5, WDR62, WHR1, WLS, WNT7B,
WRAP53, WSCD2, WT1, WT1-AS, XPO5, XYLT1, YAP1, YAP1-DT, YBEY, YOD1, YPEL4, YTHDC2, YTHDF2, YWHAQP7, YY1AP1, Y_RNA, Z93241.1, ZBED3-AS1, ZBTB1, ZBTB25, ZBTB26, ZBTB35, ZBTB45, ZC3H10, ZC3H6,
ZC4H2, ZCWPW1, ZDHHC12, ZDHHC14, ZEB2, ZFP14, ZFP28, ZFP28-DT, ZFP30, ZFP36L1, ZFP82, ZFR, ZGRF1, ZKSCAN4, ZKSCAN8, ZMAT4, ZMPSTE24, ZMYM1, ZNF100, ZNF134, ZNF146, ZNF155, ZNF16, ZNF160, ZNF180,
ZNF182, ZNF189, ZNF217, ZNF221, ZNF227, ZNF233, ZNF234, ZNF248, ZNF25-DT, ZNF254, ZNF260, ZNF274, ZNF284, ZNF292, ZNF302, ZNF321P, ZNF331, ZNF334, ZNF337, ZNF33A, ZNF341-AS1, ZNF345, ZNF37A, ZNF382, ZNF383,
ZNF384, ZNF385C, ZNF408, ZNF420, ZNF433-AS1, ZNF438, ZNF451, ZNF461, ZNF48, ZNF485, ZNF491, ZNF516, ZNF529, ZNF540, ZNF546, ZNF564, ZNF565, ZNF566, ZNF566-AS1, ZNF567, ZNF568, ZNF569, ZNF56P, ZNF570, ZNF573,
ZNF585A, ZNF585B, ZNF587B, ZNF599, ZNF605, ZNF607, ZNF609, ZNF667, ZNF667-AS1, ZNF675, ZNF688, ZNF736, ZNF764, ZNF767P, ZNF773, ZNF780A, ZNF780B, ZNF786, ZNF790, ZNF790-AS1, ZNF793, ZNF793-AS1, ZNF805, ZNF829, ZNF83,
ZNHIT2, ZNHIT6, ZSCAN16-AS1, ZSCAN26, ZWILCH, ZZZ3
